Disease: mitochondrial complex I deficiency
Species: Homo sapiens
Database: Rat Genome Database disease ontology annotations
Description: A mitochondrial metabolism disease characterized by a wide range of manifestations including marked and often fatal lactic acidosis, cardiomyopathy, leukoencephalopathy, pure myopathy and hepatopathy with tubulopathy. Among the numerous clinical phenotypes observed are Leigh syndrome, Leber hereditary optic neuropathy and MELAS syndrome. It can have material basis in mutations in multiple different genes, both nuclear-encoded and mitochondrial-encoded.
Identifier: DOID:0060536
Synonyms: deficiency of mitochondrial NADH dehydrogenase component of complex I; isolated mitochondrial respiratory chain complex I deficiency; isolated NADH-coenzyme Q reductase deficiency; isolated NADH-CoQ reductase deficiency; isolated NADH-ubiquinone reductase deficiency; mitochondrial oxidative phosphorylation disorder
Parent terms: is a mitochondrial metabolism disease
Child terms with annotated genes: nuclear type mitochondrial complex I deficiency (45); mitochondrial type mitochondrial complex I deficiency (1)
Evidence codes: EXP inferred from experiment; IAGP association of genotype and phenotype; ISS sequence or structural similarity

Genes annotated directly (34):
- ACAD9 (acyl-CoA dehydrogenase family member 9): IAGP from ClinVar PMID:20816094; IAGP from ClinVar PMID:21057504; IAGP from ClinVar PMID:25741868
- AIFM1 (apoptosis inducing factor mitochondria associated 1): ISS from MouseDO
- FOXRED1 (FAD dependent oxidoreductase domain containing 1): IAGP from ClinVar PMID:22200994; IAGP from ClinVar PMID:25741868; IAGP from ClinVar PMID:28492532
- MT-ND1 (mitochondrially encoded NADH dehydrogenase 1): IAGP from ClinVar PMID:25741868
- MT-ND2 (mitochondrially encoded NADH dehydrogenase 2): IAGP from ClinVar; IAGP from ClinVar PMID:32906214
- MT-ND3 (mitochondrially encoded NADH dehydrogenase 3): IAGP from ClinVar PMID:11456298
- MT-ND4 (mitochondrially encoded NADH dehydrogenase 4): IAGP from ClinVar PMID:12707444
- MT-TL1 (mitochondrially encoded tRNA leucine 1 (UUA/G)): IAGP from ClinVar PMID:11723298
- NDUFA1 (NADH:ubiquinone oxidoreductase subunit A1): ISS from MouseDO
- NDUFA10 (NADH:ubiquinone oxidoreductase subunit A10): IAGP from ClinVar; IAGP from ClinVar PMID:25741868
- NDUFA11 (NADH:ubiquinone oxidoreductase subunit A11): IAGP from ClinVar PMID:28492532
- NDUFA13 (NADH:ubiquinone oxidoreductase subunit A13): IAGP from ClinVar PMID:25741868
- NDUFAF1 (NADH:ubiquinone oxidoreductase complex assembly factor 1): IAGP from ClinVar; IAGP from ClinVar PMID:25741868
- NDUFAF2 (NADH:ubiquinone oxidoreductase complex assembly factor 2): IAGP from ClinVar PMID:16200211; IAGP from ClinVar PMID:25741868; IAGP from ClinVar PMID:28492532
- NDUFAF3 (NADH:ubiquinone oxidoreductase complex assembly factor 3): IAGP from ClinVar PMID:19463981; IAGP from ClinVar PMID:25741868; IAGP from ClinVar PMID:28492532
- NDUFAF4 (NADH:ubiquinone oxidoreductase complex assembly factor 4): IAGP from ClinVar PMID:25741868
- NDUFAF5 (NADH:ubiquinone oxidoreductase complex assembly factor 5): IAGP from ClinVar; IAGP from ClinVar PMID:16199547; IAGP from ClinVar PMID:18940309; 7 more
- NDUFAF6 (NADH:ubiquinone oxidoreductase complex assembly factor 6): IAGP from ClinVar PMID:28492532
- NDUFB10 (NADH:ubiquinone oxidoreductase subunit B10): IAGP from ClinVar PMID:25741868
- NDUFB11 (NADH:ubiquinone oxidoreductase subunit B11): IAGP from ClinVar PMID:25741868
- NDUFB3 (NADH:ubiquinone oxidoreductase subunit B3): IAGP from ClinVar PMID:22277967
- NDUFS1 (NADH:ubiquinone oxidoreductase core subunit S1): IAGP from ClinVar; IAGP PMID:11349233; IAGP from ClinVar PMID:25741868; 1 more
- NDUFS2 (NADH:ubiquinone oxidoreductase core subunit S2): IAGP from ClinVar PMID:17576681; IAGP from ClinVar PMID:20818383; IAGP from ClinVar PMID:25741868
- NDUFS3 (NADH:ubiquinone oxidoreductase core subunit S3): IAGP from ClinVar PMID:14729820; IAGP from ClinVar PMID:17576681; IAGP from ClinVar PMID:25741868; 1 more
- NDUFS4 (NADH:ubiquinone oxidoreductase subunit S4): EXP from CTD; IAGP from ClinVar PMID:19364667; IAGP from ClinVar PMID:25741868; 1 more
- NDUFS6 (NADH:ubiquinone oxidoreductase subunit S6): IAGP from ClinVar; IAGP from ClinVar PMID:15372108; IAGP from ClinVar PMID:17576681; 5 more
- NDUFS7 (NADH:ubiquinone oxidoreductase core subunit S7): IAGP from ClinVar
- NDUFS8 (NADH:ubiquinone oxidoreductase core subunit S8): IAGP from ClinVar; IAGP from ClinVar PMID:28492532
- NDUFV1 (NADH:ubiquinone oxidoreductase core subunit V1): IAGP from ClinVar; IAGP from ClinVar PMID:17576681; IAGP from ClinVar PMID:19073330; 2 more
- NDUFV2 (NADH:ubiquinone oxidoreductase core subunit V2): IAGP from ClinVar
- NUBPL (NUBP iron-sulfur cluster assembly factor, mitochondrial): IAGP from ClinVar PMID:24033266; IAGP from ClinVar PMID:25741868
- RMND1 (required for meiotic nuclear division 1 homolog): IAGP from ClinVar PMID:24033266
- SERAC1 (serine active site containing 1): IAGP from ClinVar PMID:24033266
- TMEM126B (transmembrane protein 126B): IAGP from ClinVar PMID:25741868

Further genes annotated to more specific terms (19):
- CC2D2A (coiled-coil and C2 domain containing 2A)
- DNAJC30 (DnaJ heat shock protein family (Hsp40) member C30)
- IKZF5 (IKAROS family zinc finger 5)
- LOC126806807
- MTFMT (mitochondrial methionyl-tRNA formyltransferase)
- NDUFA12 (NADH:ubiquinone oxidoreductase subunit A12)
- NDUFA2 (NADH:ubiquinone oxidoreductase subunit A2)
- NDUFA6 (NADH:ubiquinone oxidoreductase subunit A6)
- NDUFA9 (NADH:ubiquinone oxidoreductase subunit A9)
- NDUFAF8 (NADH:ubiquinone oxidoreductase complex assembly factor 8)
- NDUFB7 (NADH:ubiquinone oxidoreductase subunit B7)
- NDUFB8 (NADH:ubiquinone oxidoreductase subunit B8)
- NDUFB9 (NADH:ubiquinone oxidoreductase subunit B9)
- NDUFC2 (NADH:ubiquinone oxidoreductase subunit C2)
- NRAP (nebulin related anchoring protein)
- SERPINA1 (serpin family A member 1)
- SLC25A10 (solute carrier family 25 member 10)
- TCIRG1 (T cell immune regulator 1, ATPase H+ transporting V0 subunit a3)
- TIMMDC1 (translocase of inner mitochondrial membrane domain containing 1)
